# MP_ABNORMAL_PLASMA_CELL_MORPHOLOGY

Organism: Mus musculus
Source: MSigDB 2026.2.Mm, Mammalian Phenotype Ontology

any structural anomaly of a terminally differentiated, post-mitotic, short-lived cell of the B cell lineage devoted to producing large amounts of immunoglobulin

Members (73):
- Madcam1 (mucosal vascular addressin cell adhesion molecule 1)
- Blnk (B cell linker)
- Tnip1 (TNFAIP3 interacting protein 1)
- Cd4 (CD4 antigen)
- Ets1 (Ets proto-oncogene 1, transcription factor)
- Ighg2c (immunoglobulin heavy constant gamma 2C)
- Lyn (Lyn proto-oncogene, Src family tyrosine kinase)
- Rragc (Ras-related GTP binding C)
- Lat (linker for activation of T cells)
- Cttnbp2 (cortactin binding protein 2)
- Arpc1b (actin related protein 2/3 complex, subunit 1B)
- Gpr183 (G protein-coupled receptor 183)
- Cebpe (CCAAT/enhancer binding protein epsilon)
- Tnfsf15 (tumor necrosis factor (ligand) superfamily, member 15)
- Zc3h12a (zinc finger CCCH type containing 12A)
- Prkcd (protein kinase C, delta)
- Rgs1 (regulator of G-protein signaling 1)
- Eef1a2 (eukaryotic translation elongation factor 1 alpha 2)
- Icos (inducible T cell co-stimulator)
- Fas (Fas cell surface death receptor)
- Il2 (interleukin 2)
- Lpxn (leupaxin)
- Rasgrp1 (RAS guanyl releasing protein 1)
- Rarres1 (retinoic acid receptor responder (tazarotene induced) 1)
- Tank (TRAF family member-associated Nf-kappa B activator)
- Efhd2 (EF hand domain containing 2)
- Fbn1 (fibrillin 1)
- Pik3cd (phosphatidylinositol-4,5-bisphosphate 3-kinase catalytic subunit delta)
- Jchain (immunoglobulin joining chain)
- Il2rg (interleukin 2 receptor, gamma chain)
- Tlr7 (toll-like receptor 7)
- Was (Wiskott-Aldrich syndrome)
- Nfkb2 (nuclear factor of kappa light polypeptide gene enhancer in B cells 2, p49/p100)
- Prkdc (protein kinase, DNA activated, catalytic polypeptide)
- Il10 (interleukin 10)
- Mtor (mechanistic target of rapamycin kinase)
- Nfil3 (nuclear factor, interleukin 3, regulated)
- Galnt1 (polypeptide N-acetylgalactosaminyltransferase 1)
- Esr1 (estrogen receptor 1 (alpha))
- Sh2d1a (SH2 domain containing 1A)
- Ighm (immunoglobulin heavy constant mu)
- Cd274 (CD274 antigen)
- Cd84 (CD84 antigen)
- Nkx2-3 (NK2 homeobox 3)
- Bcl2l11 (BCL2 like 11)
- Siglecg (sialic acid binding Ig-like lectin G)
- Irf4 (interferon regulatory factor 4)
- Pld4 (phospholipase D family member 4)
- Prdm1 (PR domain containing 1, with ZNF domain)
- Card11 (caspase recruitment domain family, member 11)
- Ighg1 (immunoglobulin heavy constant gamma 1 (G1m marker))
- Dph6 (diphthamine biosynthesis 6)
- Cd209a (CD209a antigen)
- Ptprc (protein tyrosine phosphatase receptor type C)
- Ifih1 (interferon induced with helicase C domain 1)
- Il2rb (interleukin 2 receptor, beta chain)
- Mir148a (microRNA 148a)
- Igha (immunoglobulin heavy constant alpha)
- Ccr10 (C-C motif chemokine receptor 10)
- Cd36 (CD36 molecule)
- Lilrb4a (leukocyte immunoglobulin-like receptor, subfamily B, member 4A)
- Tnfrsf17 (tumor necrosis factor receptor superfamily, member 17)
- Trex1 (three prime repair exonuclease 1)
- Cog6 (component of oligomeric golgi complex 6)
- Rassf5 (Ras association (RalGDS/AF-6) domain family member 5)
- Cd59a (CD59a antigen)
- Irf8 (interferon regulatory factor 8)
- Ptpn6 (protein tyrosine phosphatase, non-receptor type 6)
- Jak1 (Janus kinase 1)
- Cebpb (CCAAT/enhancer binding protein beta)
- Magt1 (magnesium transporter 1)
- Fen1 (flap structure specific endonuclease 1)
- Fasl (Fas ligand)

Exact source: MP:0002439
